Set: Toll-like Receptors (TLR) in Periodontitis
Species: Homo sapiens
Database: Enrichr library Elsevier Pathway Collection
Set type: genes taking part in a curated pathway
Resource: http://www.transgene.ru/disease-pathways/

Genes (29):
- AKT1 (AKT serine/threonine kinase 1)
- CD14 (CD14 molecule)
- CXCL8 (C-X-C motif chemokine ligand 8)
- IFNA1 (interferon alpha 1)
- IFNB1 (interferon beta 1)
- IKBKB (inhibitor of nuclear factor kappa B kinase subunit beta)
- IKBKE (inhibitor of nuclear factor kappa B kinase subunit epsilon)
- IL1B (interleukin 1 beta)
- IL2 (interleukin 2)
- IL6 (interleukin 6)
- IRAK1 (interleukin 1 receptor associated kinase 1)
- IRAK4 (interleukin 1 receptor associated kinase 4)
- IRF3 (interferon regulatory factor 3)
- IRF7 (interferon regulatory factor 7)
- LY96 (lymphocyte antigen 96)
- MAP3K7 (mitogen-activated protein kinase kinase kinase 7)
- MYD88 (MYD88 innate immune signal transduction adaptor)
- NFKBIA (NFKB inhibitor alpha)
- PDPK1 (3-phosphoinositide dependent protein kinase 1)
- TBK1 (TANK binding kinase 1)
- TICAM1 (TIR domain containing adaptor molecule 1)
- TICAM2 (TIR domain containing adaptor molecule 2)
- TIRAP (TIR domain containing adaptor protein)
- TLR1 (toll like receptor 1)
- TLR2 (toll like receptor 2)
- TLR4 (toll like receptor 4)
- TLR6 (toll like receptor 6)
- TNF (tumor necrosis factor)
- TRAF6 (TNF receptor associated factor 6)
